Organism: Homo sapiens
Source: Harmonizome dataset HMDB Metabolites of Enzymes
Set type: metabolite
Association: protein-metabolite associations by manual literature curation
Measurement: association by literature curation

Genes (34):
- APOA1 (apolipoprotein A1)
- APOA4 (apolipoprotein A4)
- APOA5 (apolipoprotein A5)
- APOB (apolipoprotein B)
- APOC3 (apolipoprotein C3)
- APOE (apolipoprotein E)
- CD36 (CD36 molecule (CD36 blood group))
- CEL (carboxyl ester lipase)
- CES1 (carboxylesterase 1)
- CETP (cholesteryl ester transfer protein)
- CPT1A (carnitine palmitoyltransferase 1A)
- CPT1B (carnitine palmitoyltransferase 1B)
- CPT2 (carnitine palmitoyltransferase 2)
- DGAT1 (diacylglycerol O-acyltransferase 1)
- DGAT2 (diacylglycerol O-acyltransferase 2)
- LIPA (lipase A, lysosomal acid type)
- LIPC (lipase C, hepatic type)
- LIPE (lipase E, hormone sensitive type)
- LIPF (lipase F, gastric type)
- LIPG (lipase G, endothelial type)
- LPL (lipoprotein lipase)
- MGLL (monoglyceride lipase)
- MOGAT1 (monoacylglycerol O-acyltransferase 1)
- MOGAT2 (monoacylglycerol O-acyltransferase 2)
- MOGAT3 (monoacylglycerol O-acyltransferase 3)
- MTTP (microsomal triglyceride transfer protein)
- P4HB (prolyl 4-hydroxylase subunit beta)
- PLB1 (phospholipase B1)
- PNLIP (pancreatic lipase)
- PNLIPRP1 (pancreatic lipase related protein 1)
- PNLIPRP2 (pancreatic lipase related protein 2 (gene/pseudogene))
- PNPLA3 (patatin like domain 3, 1-acylglycerol-3-phosphate O-acyltransferase)
- PNPLA4 (patatin like domain 4, phospholipase and triacylglycerol lipase)
- SLC27A1 (solute carrier family 27 member 1)

Set: TG(20:2n6/24:1(15Z)/18:4(6Z,9Z,12Z,15Z))
Link: http://www.hmdb.ca/metabolites/HMDB53453
